lymph vessel morphogenesis (GO:0036303)
Homo sapiens, miEAA, GO Annotations indirect mature

microRNAs (136):
hsa-miR-1-3p, hsa-miR-1-5p, hsa-miR-101-3p, hsa-miR-101-5p, hsa-miR-106a-5p, hsa-miR-106b-5p, hsa-miR-107, hsa-miR-1252-3p, hsa-miR-125a-3p, hsa-miR-125a-5p, hsa-miR-126-3p, hsa-miR-126-5p, hsa-miR-1277-5p, hsa-miR-1293, hsa-miR-130b-5p, hsa-miR-133a-3p, hsa-miR-134-5p, hsa-miR-140-5p, hsa-miR-141-5p, hsa-miR-145-5p, hsa-miR-147a, hsa-miR-150-5p, hsa-miR-15a-5p, hsa-miR-15b-5p, hsa-miR-16-1-3p,
hsa-miR-16-5p, hsa-miR-17-5p, hsa-miR-181a-5p, hsa-miR-185-5p, hsa-miR-186-5p, hsa-miR-195-5p, hsa-miR-199a-3p, hsa-miR-199a-5p, hsa-miR-200b-3p, hsa-miR-200c-3p, hsa-miR-203a-3p, hsa-miR-205-3p, hsa-miR-205-5p, hsa-miR-206, hsa-miR-20a-3p, hsa-miR-20a-5p, hsa-miR-20b-5p, hsa-miR-21-5p, hsa-miR-296-5p, hsa-miR-297, hsa-miR-299-3p, hsa-miR-29a-3p, hsa-miR-29b-3p, hsa-miR-29c-3p, hsa-miR-302d-3p,
hsa-miR-3126-5p, hsa-miR-3156-5p, hsa-miR-3163, hsa-miR-320a-3p, hsa-miR-329-3p, hsa-miR-330-3p, hsa-miR-335-5p, hsa-miR-34a-5p, hsa-miR-34b-3p, hsa-miR-361-5p, hsa-miR-362-3p, hsa-miR-363-5p, hsa-miR-3646, hsa-miR-3662, hsa-miR-369-3p, hsa-miR-372-3p, hsa-miR-373-3p, hsa-miR-374a-5p, hsa-miR-374b-3p, hsa-miR-374b-5p, hsa-miR-378a-3p, hsa-miR-383-5p, hsa-miR-3924, hsa-miR-3941, hsa-miR-410-3p,
hsa-miR-423-3p, hsa-miR-424-5p, hsa-miR-4263, hsa-miR-429, hsa-miR-4483, hsa-miR-4497, hsa-miR-451b, hsa-miR-4524a-5p, hsa-miR-4524b-5p, hsa-miR-4719, hsa-miR-4735-5p, hsa-miR-4753-3p, hsa-miR-4789-5p, hsa-miR-4793-5p, hsa-miR-495-3p, hsa-miR-497-5p, hsa-miR-501-5p, hsa-miR-503-5p, hsa-miR-504-5p, hsa-miR-5193, hsa-miR-5196-3p, hsa-miR-520g-3p, hsa-miR-520h, hsa-miR-544a, hsa-miR-567,
hsa-miR-568, hsa-miR-5682, hsa-miR-5688, hsa-miR-5692a, hsa-miR-5692b, hsa-miR-5692c, hsa-miR-5694, hsa-miR-576-5p, hsa-miR-598-5p, hsa-miR-603, hsa-miR-646, hsa-miR-660-3p, hsa-miR-670-5p, hsa-miR-6738-3p, hsa-miR-6745, hsa-miR-6748-5p, hsa-miR-6756-5p, hsa-miR-6759-5p, hsa-miR-6766-5p, hsa-miR-6769a-5p, hsa-miR-6769b-5p, hsa-miR-6793-5p, hsa-miR-6838-5p, hsa-miR-6870-3p, hsa-miR-6871-3p,
hsa-miR-6873-5p, hsa-miR-6875-5p, hsa-miR-6888-5p, hsa-miR-7-1-3p, hsa-miR-7-2-3p, hsa-miR-718, hsa-miR-8485, hsa-miR-9-5p, hsa-miR-93-5p, hsa-miR-942-3p, hsa-miR-95-5p
